increased skeletal muscle fiber size
Rattus norvegicus, Rat Genome Database, Mammalian Phenotype annotations

increase in the size of the large multinucleated cells that make up the skeletal muscles

Identifier: MP:0009399
Synonyms: increased skeletal muscle fibre size; skeletal muscle fiber hypertrophy; skeletal muscle fibre hypertrophy
Parent terms: is a abnormal skeletal muscle fiber size

Genes whose perturbation gives this phenotype (1):
- Mstn (myostatin): PMID:25640143
